Organism: Mus musculus
Source: Mouse Genome Informatics, Mammalian Phenotype annotations of single-gene genotypes

Genes whose perturbation gives this phenotype (14):
- Syk (spleen tyrosine kinase): Syk<tm1Paw>/Syk<tm1Paw> PMID:20230750
- Awat2 (acyl-CoA wax alcohol acyltransferase 2): Awat2<tm1.2Golc>/Awat2<tm1.2Golc> PMID:32851726; Awat2<tm1.2Golc>/Y PMID:32851726
- Adamts3 (ADAM metallopeptidase with thrombospondin type 1 motif 3): Adamts3<tm1.2Itl>/Adamts3<tm1.2Itl> PMID:26446156
- Vegfc (vascular endothelial growth factor C): Vegfc<tm1Ali>/Vegfc<tm1Ali> PMID:18519586
- Dstn (destrin): Dstn<corn1>/Dstn<corn1> PMID:15855638
- Pik3ca (phosphatidylinositol-4,5-bisphosphate 3-kinase catalytic subunit alpha): Pik3ca<tm1Jdo>/Pik3ca<tm1Jdo> PMID:17540175
- Tie1 (tyrosine kinase with immunoglobulin-like and EGF-like domains 1): Tie1<tm1Scba>/Tie1<tm1Scba> PMID:20223757; Tie1<tm1.1Scba>/Tie1<tm1.1Scba> PMID:20223757; Tie1<tm1Geno>/Tie1<tm1Geno> PMID:19910638; 1 more
- Flt4 (FMS-like tyrosine kinase 4): Flt4<Chy>/Flt4<+> PMID:20697430; Flt4<tm1.2Yhe>/Flt4<tm1.2Yhe> PMID:20697430; Flt4<Chy>/Flt4<Chy> PMID:20697430
- Nrp2 (neuropilin 2): Nrp2<tm1Ddg>/Nrp2<tm1Ddg> PMID:20065093
- Tbx1 (T-box 1): Tbx1<tm1Bld>/Tbx1<tm1Bld> PMID:20439995
- Zbtb46 (zinc finger and BTB domain containing 46): Zbtb46<tm2.1Mnz>/Zbtb46<tm2.1Mnz> PMID:22851594
- Lgals8 (lectin, galactose binding, soluble 8): Lgals8<tm1(KOMP)Vlcg>/Lgals8<tm1(KOMP)Vlcg> PMID:27066737
- Svep1 (sushi, von Willebrand factor type A, EGF and pentraxin domain containing 1): Svep1<tm1a(EUCOMM)Hmgu>/Svep1<tm1a(EUCOMM)Hmgu> PMID:28179432
- Ccbe1 (collagen and calcium binding EGF domains 1): Ccbe1<tm1Lex>/Ccbe1<tm1Lex> PMID:21778431

Phenotype: abnormal lymphangiogenesis
any anomaly in the formation of lymphatic vessels from pre-existing lymphatic vessels
Identifier: MP:0008778
Parent terms: is a abnormal lymphatic vessel morphology
